Organism: Rattus norvegicus
Source: Gene Ontology annotations
Aspect: molecular function
Evidence codes: ISO sequence orthology; ISS sequence or structural similarity

Genes annotated directly (1):
- Enpp3 (ectonucleotide pyrophosphatase/phosphodiesterase 3): enables, ISS; ISO

GO term: bis(5'-adenosyl)-pentaphosphatase activity
Catalysis of the reaction: P1-P6-bis(5'-adenosyl) pentaphosphate + H2O = AMP + adenosine 5'-tetraphosphate.
Identifier: GO:0034432
Synonyms: AP(5)A hydrolase activity; AP-5-A hydrolase activity; AP5A hydrolase activity; Ap5a pyrophosphohydrolase activity; diadenosine 5',5'''-P1,P6-pentaphosphate hydrolase activity
Parent terms: is a pyrophosphatase activity
